Organism: Homo sapiens
Source: Enrichr library Rummagene signatures
Set type: gene sets mined from supplementary tables of open-access papers
Resource: https://rummagene.com/

Labelled up (1079):
MCM6, KLK1, NUF2, FAM174B, EVA1A, LRRC8D, SLC2A1, CLDN7, ZNF239, PRSS3, MX2, MCM8, ZNF707, H2AC12, LYPD6, MTERF1, KRT17, VMA21, TMEM33, DHCR7, HPDL, DNASE1L2, IGFBP2, RCC1, DARS2,
CYP3A43, DPCD, CXCL10, TYMS, E2F5, PRSS3P2, SYT17, MLXIPL, RFC3, OSBPL3, PPAT, ZNF595, SH3YL1, MCM4, FAM110A, FBXL16, RBM41, H4C8, NPHP3, DDX11L8, IGSF9, ZNF728, MIF, SLC39A4, PEG10,
JPT1, PAICS, NSG1, LMO7, AMY2A, RAD54B, MAP7, CLIC3, UMPS, H4C15, CENPA, NR2F6, MSI2, PCLAF, CADM1, LRRC1, CDCA7L, ANXA3, ZNF670, ETV4, LACTB2, ZNHIT2, DUS4L, SLC13A5, FAM241B,
SYTL1, CAPSL, ZDHHC12, SFXN1, DCLRE1A, STMN1, RNASEH2A, MESP1, KLK5, PTGR2, ACP6, UBD, ZNF124, RDH13, SLX1B, VEGFA, HMGB2, NDC1, HSD17B8, CP, DBF4, PRXL2B, TMEM223, SPDL1, PARP12,
LPAR2, PARS2, GPR180, DDX11, MUC20, SWSAP1, GJB1, ZNF486, TMEM132A, EPCAM, TOM1L1, TMTC4, TSTD1, ANKZF1, MIPEP, SHMT1, CDCA4, SMCO2, CDC6, CFAP251, P2RY2, PSPH, ZDHHC23, NCAPG2, ITPR3,
ZNF708, ZDHHC20, SYK, EXO1, TMEM68, ASS1, KRT23, CENPM, IFI27, NCAPH, HOOK2, KDF1, ZNF722, PRSS1, TAF4, H4C12, PRR7, LYPLA2, IL23A, MCOLN2, CTSL, PROSER2, CCNB2, XPO1, MYO6,
SARS2, GGH, NOXO1, TEKT2, TIMELESS, LRFN4, HMGB3, GALE, SLC25A24, FANCA, SDC1, CIAO2A, MRPS12, MCM9, H4C16, CDH1, EGFL6, ZNF493, SMPD2, WDR62, GLS2, GMPS, RPUSD3, RCC2, SPAG8,
PRRG4, DHCR24, EBP, CELSR1, CDCA8, MAL, ORC4, CARD9, AGTRAP, UBFD1, ABCF3, NCOA2, CHAF1A, UNG, CCL28, FKBP4, PKMYT1, CXCL13, AURKA, GPI, UGT2B17, GAPDH, TMC4, LSM4, SORT1,
TPD52L1, H4C1, ASPM, STAG3, FAM24A, RESF1, C1RL, SHTN1, COL9A2, APOBEC3G, CHST5, EZR, SLC9A7, HTATIP2, TTF2, EFCAB11, ITGB3BP, THEM6, PDIA4, MDK, RAB26, DNMT3B, YPEL1, PPARGC1B, ZNF732,
NIPAL3, SLC4A11, HGH1, RFWD3, ABI2, TMEM79, EPS8L2, TMEM69, MTBP, ACTR3B, RAB3IP, OCIAD2, SH2D4A, JUP, SCGB2A1, PAX8, ZNF90, RUVBL1, IDO1, MMP7, NUDT5, TXK, CEP41, ZMYND8, PODXL2,
KRT5, IQCC, SPA17, BORA, ZNF250, PSRC1, GRB7, HPSE, DSG2, BEX1, IFI27L2, CORT, RASAL1, DMKN, OGFOD2, ELMO3, GINS2, CTAGE9, CSTF1, BRI3BP, DCAF11, LAMC2, DRC11, SGPL1, FAM181A,
AMY1B, FAM24B, TLCD1, ALAD, USP6NL, STXBP2, KIF20A, MICB, ZDHHC16, CHST6, LRP8, PPL, TRIM17, FAM187A, PKP3, FOLH1B, USP41P, PRKCZ, TIGD5, CLCN2, WNT10A, ZNF726, DCLRE1C, PRSS21, SLC25A40,
SETDB1, MGME1, BIRC5, OPLAH, CLEC18C, LYPLA1, ASF1B, RAB11FIP4, PCNA, ZDHHC21, APOBEC3B, RMND5A, KRTCAP3, WDR54, RMI2, RECQL4, SIGLEC15, RASSF7, H3C13, TMEM209, KLF5, LRRC14, HROB, TGM1, ELF3,
ERP27, SGO2, CHKA, ACY1, PACSIN1, BST2, TMPO, ZC2HC1C, SLC35F2, CDC45, HLA-DOB, MT1X, DCAF15, MEST, MCM7, BMP7, LMAN1, POU5F1B, HPN, COX15, SMARCC1, HDGF, MT2A, GALNT14, PTER,
LAMP3, DNAI4, RHPN2P1, CD24, ZNF841, ALKBH4, PRKX, RPL39L, LAD1, BATF2, RBM47, WDR91, ZXDC, TRAIP, MOSPD3, MYO10, YBX2, MECOM, MORN3, FOLR2, RCAN3, KLK10, USP28, MANEAL, CBS,
MST1R, ARHGAP8, UNC93B1, ZMYND12, SCG5, CDC7, GMPR, MREG, ITGA3, EFNA4, ZNF679, H2BC11, REPIN1, SH3RF2, GPRC5C, H2AC18, TMEM92, H4C4, BUB1B, H2BC5, RAD51, H1-2, SLAIN1, KCTD1, CPT2,
ZNF99, TCF7, CFAP70, MKI67, SLC33A2, ITGB8, AGBL5, ZNF836, UGT2B10, FBXO2, PRRT3, STXBP6, ZNF880, CHMP4C, QPRT, TOMT, SORL1, CENPU, FAAP24, CHST4, TROAP, IFI27L1, PBX4, ACTL10, DRC1,
H3C15, SLC2A5, COX5B, CTSV, LRTOMT, PGK1, PLAGL2, L2HGDH, AGRN, BRCC3, PRELID3B, PCBD2, PABIR2, FASTKD1, HMBS, CMTM8, MAZ, SMC2, AP3M2, PAQR4, MTIF2, STYXL1, IGF2BP2, ERBB2, IL20RB,
CCNB1, DNAAF11, WDHD1, SLC16A6, TK1, NIPSNAP1, OR7E24, RIPK4, CTAGE1, PTGS1, MRS2, TEDC2, LMNB1, TBC1D31, FCGBP, TERT, MAPK13, LY75, MTF2, GMNN, ANLN, FRAT2, SSC4D, NUS1, PPP1R9A,
ZNF117, LRRC45, GPR160, RFXANK, CLDN4, NRTN, CMTM7, SQLE, CDKN3, ATAD2, OBSCN, GRAMD1C, DERL3, LAMB3, NCAPG, H3C2, B4GALNT4, TRIB3, TFF2, CHML, NUSAP1, RIBC1, ZMYM3, PROM2, TM7SF2,
GPR107, OXSM, PCBD1, APOBEC3D, SCGB2A2, FARSA, NFE2L3, DNMT3A, RNFT2, PLK4, CENPE, SLC39A10, MACIR, AP1G2, DIP2B, SCRIB, ECHDC3, MT3, MRPL13, ITGB7, TMEM38A, RAC3, SMC5, CPNE3, H4C11,
FBXO21, FGFRL1, PRC1, ACVR2B, RASGRP1, MCCC2, METTL27, PHKG2, CAPN1, FAM91A1, ZNF839, H2AC8, OR8B8, SHMT2, NUDT6, IFI30, NCBP2, EZH2, AMY1C, STRCP1, ESPL1, KCNE3, PSMG3, MGAT4B, CENPO,
SPAG4, ISYNA1, KHDC4, RAE1, CTAGE6, RSPH14, PSENEN, APOC1, FAM199X, PGAP2, ZNF136, RNASET2, GRHL3, CDC20, SPIRE2, FAAH, MRPL12, TRIM52, BEX2, H4C9, MYBPC2, PDK1, MZT2A, CHEK2, ZNF664,
GMCL1, PRKY, FGFR2, RFC4, CDCA5, CLEC18B, HSD17B1, SPDEF, FOLH1, GBP5, DSP, MRPL15, MCRIP2, ZDHHC13, KRT8, AQP5, ST3GAL6, TGOLN2, IDH2, CD47, TARBP2, MSH5, BRAF, DTX3L, KDM4A,
EPSTI1, RMI1, ANKRD65, TMEM254, MYBPH, OPN3, ARRDC1, POLD1, GEMIN7, ASPHD1, ARL4C, ALG10, MICA, STAT1, NME9, FOXJ1, INHA, CDS1, TMCO6, PRSS22, CKS2, C1GALT1, RANBP17, MX1, TRIP13,
PRSS2, RORC, UGT2B15, PNMA8A, PPP1R35, SDSL, SLC37A4, MIA2, UHRF1, SFN, FBXO6, CENPH, H1-4, H4C3, CDT1, KLHL24, DBNDD1, PCK2, SLC25A16, KIF23, SEC14L4, TMEM177, CSE1L, CLEC18A, CAPN13,
PLAAT1, GCNT1, PERP, DSCC1, PDCD2L, TMEM125, BRME1, ABHD11, TMEM102, SPSB2, FANCF, XPR1, TTC12, LRRC61, OAS1, APOBEC3F, MZT2B, CXXC5, ORC6, PSD4, CELF4, CYBA, GRHL1, PLA2G7, TLE6,
SLC52A3, OXLD1, H4C14, SPP1, HACD3, RFC5, ERO1A, CCHCR1, EXOSC5, SERPINA5, UPK3B, ZNF208, MMP1, LARGE2, PTPRF, H2BC26, PAK4, TPI1, CSNK2A1, PLXNB1, COX5A, ST14, PARP1, PHGDH, IL4I1,
DDX12P, CYC1, GPD2, MYBL2, DTNB, SLC16A5, USP18, DYNC2I2, MUC1, PAM16, CTAGE8, MYCBP, NDUFS8, AK8, RGL3, PASK, RHNO1, INCENP, SEZ6L2, REST, EXOSC4, CENPN, MPZL2, NEK11, RTKN,
RRM2, SLX1A, ASRGL1, AHCY, SAC3D1, H2BC13, CRB3, PUF60, H4C5, AMY2B, CTAGE15, ZNF3, UGT2B28, TIMCC, UCP2, SP1, SKAP1, ENC1, DEFB1, RBM38, ARHGEF16, VAMP8, CKAP2, LGR4, NSUN5,
TRIM14, ECE2, TAPBPL, ADCK5, LY75-CD302, PKP2, NUDT8, KLHDC9, CDCA7, SORD, H2AC25, NDUFAF6, CD22, PLCXD1, COMTD1, ZNF490, LLGL2, SRPK1, UBE2C, ZNF506, FOLR3, STRA6, PDZK1IP1, TMPRSS4, PKM,
OTUD6B, SPTBN2, ACOT4, RACGAP1, GMCL2, SPICE1, PTTG2, OSBP2, ZNF735, TACSTD2, PPM1J, EFNA1, TMC6, APOBEC3H, CA14, AMPD3, PAFAH1B3, ST6GALNAC2, PIERCE1, VAV3, ZNF691, ZMYND10, GATC, ITCH, CYP3A5,
TOPBP1, EME1, ARHGEF5, BLM, TFDP2, CCNE1, GCHFR, CARD14, RHPN2, POU5F1, OAS3, PECR, EPOR, MAD2L1, KCNN4, POC1A, RASGEF1A, GNL3L, ZNF518A, FGF18, F12, NCAPD2, TARS2, TYSND1, RAB42,
PTTG3P, RAD21, NSUN5P2, PLEKHB2, CYB561, APOOL, TBC1D7, ST6GALNAC1, TNFSF10, RAB6B, PTPRS, ZNF217, CEP72, STRBP, ECT2, GPT2, NCBP2L, SMPDL3B, ELL3, FANK1, EIF4EBP1, AMY1A, ZNF91, ZNF512B, ENO1,
EPPK1, HOXB8, ZNF718, DPP3, UGT2B11, SPOCK2, ZNF786, PYCR3, H2AC4, TSGA10, NHERF1, LAPTM4B, RPA3, EPS8L1, APEH, SYNGR3, TPD52, MRPL3, KLHL35, MAT1A, GET4, STRC, CYP4B1, SLC25A10, NR2C2AP,
RAP1GAP, USP54, MIS18A, CLDN3, ALG10B, TMEM41A, MCM5, ATP1B1, RIBC2, CFB, CCDC150, TAS2R10, PPP1R26, RTN4R, GALNT2, TMEM139, NMU, CENPL, ZNF729, CORO2A, PLA2G12A, IGF2BP3, PTPN4, REC8, CDKN2A,
CXCL9, GTF3C2, CTAGE4, TSPAN1, TBL1XR1, PTPN14, SOX9, CCDC142, KIFC1, ISG15, CREB3L4, SLC16A3, SCNN1A, PLPP2, SLC35F3, DRC10, SFT2D3, PNMA3, SLC67A1, KLK6, CDK1, SPAG5, MTG1, SPINT2, GOLT1A,
PTTG1, GRHL2, FZD5, KRT15, PDXK, LSR, THOC3, PTPN3, KRT18, PIMREG, KNSTRN, UGT2B7, ALG3, B3GNT3, KNTC1, HDHD3, DCBLD2, DHRS2, UBE2T, BHLHE41, ZNF267, NIF3L1, PPIF, LGR6, CENPF,
HAUS6, OIP5, TDP1, DNAH7, DENND2D, H3C14, FZD6, HSH2D, DAPL1, RHPN1, BIK, KLK11, CSNK2A3, RSRP1, YARS2, CLDN23, TST, NUDT15, CHODL, MTHFS, MAGIX, P2RY6, NAA40, PARPBP, KIF2C,
GINS3, EVPL, FBXL18, GPT, HOOK1, SLC25A29, NOXA1, STOX1, ADGRG1, FEN1, EDARADD, H2AX, BICD1, RRAGD, UGT2B4, PPP1R16A, MARCKSL1, FZD3, TMEM61, MAST1, DRC9, UBXN10, MOV10, SUSD3, SINHCAF,
GTF3C3, SCD, H4C13, MSH2, EARS2, PAIP1, CD82, CD74, H2AC19, GFUS, S100A2, TNNI3, STEAP3, H4C6, EEF1E1, COL23A1, SLAMF8, IL1RAP, TACC3, ACOT11, HKDC1, DSN1, DDR1, DTL, LY6E,
AIFM1, PRKCI, PPFIBP2, KIF15, H4C2, FOLR1, MRPL2, CDK5, ZNF716, FBXL6, PRIM1, OXNAD1, CAPG, GALNT12, HAGHL, KRT19, ZNF107, LIG1, LMLN, ADAM28, PSAT1, MCM2, PYCR1, PRSS8, ZNF600,
STAP2, SLPI, CHTF18, ESRP2, CHAF1B, CHI3L1, ABHD3, ERMP1, MNS1, ADPRHL1, KIF22, CSTF2, BNIP3, FBXW9, HILPDA, CLBA1, MOCOS, BDH1, KLK8, PPP1R14C, PAQR6, RBKS, RTP4, DDIAS, CA8,
SLC12A8, POLA2, GPRIN2, ABHD17C

Gene list: PMC8449529-peerj-09-12171-s004.xlsx-Yoshihara Ovarian UP-Up-regulated Genes In Yoshihara Ovarian From The Oncomine Database
Study: PMC8449529
